CENP-A containing chromatin assembly
Candida parapsilosis CDC317, Gene Ontology annotations

The formation of chromatin containing the histone H3 variant CENP-A to form centromeric chromatin. This specialised chromatin occurs at centromeric region in point centromeres, and the central core in modular centromeres.

Identifier: GO:0034080
Synonyms: CENP-A containing nucleosome assembly at centromere; centromere-specific histone exchange; centromeric DNA replication-independent nucleosome assembly; DNA replication-independent nucleosome assembly at centromere
Parent terms: is a chromatin organization; part of kinetochore assembly
Aspect: biological process
Evidence codes: IEA electronic annotation

Genes annotated directly: acts upstream of or within, IEA (7):
- CPAR2_204010 (chromatin-remodeling ATPase)
- POL2 (DNA polymerase epsilon catalytic subunit)
- ARP8 (Arp8p)
- CPAR2_501090 (uncharacterized protein)
- CPAR2_105280 (uncharacterized protein)
- HTA3 (histone H2AZ)
- CHL4 (Chl4p)
